Vomeronasal sensory neuron, Carotid artery
Mus musculus, CellMarker 2.0

Cell Ontology: CL:1001561
Papers: Single cell transcriptome analysis of mouse carotid body glomus cells. The Journal of physiology 2016 (PMID 26940531)
Tissue: Carotid artery
Condition: normal

Marker genes (6):
- B2m (beta-2 microglobulin): experiment (PMID 26940531)
- Calr4 (calreticulin 4): experiment (PMID 26940531)
- Gnai2 (G protein subunit alpha i2): experiment (PMID 26940531)
- Gnao1 (guanine nucleotide binding protein, alpha O): experiment (PMID 26940531)
- Omp (olfactory marker protein): experiment (PMID 26940531)
- Trpc2 (transient receptor potential cation channel, subfamily C, member 2): experiment (PMID 26940531)
